GO Biological Process Annotations
Organism: Homo sapiens
Source: Harmonizome
curated annotations of genes with biological processes

## regulation of histone h4-k16 acetylation
Any process that modulates the frequency, rate or extent of histone H4-K16 acetylation. (Gene Ontology, GO_2000618)
Genes: ATG5, ATG7, BRCA1, SIRT1

## positive regulation of histone h3-k27 trimethylation
Any process that activates or increases the frequency, rate or extent of histone H3-K27 trimethylation. (Gene Ontology, GO_1902466)
Genes: ASXL2

## positive regulation of histone h3-k9 trimethylation
Any process that activates or increases the frequency, rate or extent of histone H3-K9 trimethylation. (Gene Ontology, GO_1900114)
Genes: DMRTC2

## positive regulation of histone h4 acetylation
Any process that increases the rate, frequency, or extent of histone H4 acetylation, the modification of histone H4 by the addition of an acetyl group. (Gene Ontology, GO_0090240)
Genes: ARRB1, BRCA1, MUC1

## positive regulation of gene silencing by mirna
Any process that activates or increases the frequency, rate or extent of gene silencing by miRNA. (Gene Ontology, GO_2000637)
Genes: AJUBA, LIMD1, TRIM71, WTIP

## type i pneumocyte differentiation
The process in which a relatively unspecialized cell acquires specialized features of a Type I pneumocyte. A type I pneumocyte is a flattened cell with greatly attenuated cytoplasm and a paucity of organelles. (Gene Ontology, GO_0060509)
Genes: CREB1, IGF1, KLF2, NFIB, THRA, THRB

## negative regulation of histone h3-k36 methylation
Any process that stops, prevents, or reduces the frequency, rate or extent of the covalent addition of a methyl group to the lysine at position 36 of histone H3. (Gene Ontology, GO_0000415)
Genes: BCOR

## positive regulation of histone h4-k16 acetylation
Any process that activates or increases the frequency, rate or extent of histone H4-K16 acetylation. (Gene Ontology, GO_2000620)
Genes: BRCA1

## clustering of voltage-gated potassium channels
The process in which voltage-gated potassium channels become localized together in high densities. In animals, voltage-gated potassium (Kv) channels are clustered beneath the myelin sheath in regions immediately adjacent to paranodes, called juxtaparanodes, and along the inner mesaxon within the internode. (Gene Ontology, GO_0045163)
Genes: CNTN2, CNTNAP2, KCNIP2

## convergent extension involved in axis elongation
The morphogenetic process in which an epithelium narrows along one axis and lengthens in a perpendicular axis contributing to the lengthening of the axis of an organism. (Gene Ontology, GO_0060028)
Genes: SFRP1, SFRP2, SFRP5, TRIM28, VANGL2

## immunoglobulin production in mucosal tissue
The synthesis and release of immunoglobulin in the mucosal tissue. (Gene Ontology, GO_0002426)
Genes: GCNT3, TNFSF13

## negative regulation of protein adp-ribosylation
Any process that decreases the frequency, rate or extent of protein ADP-ribosylation. Protein ADP-ribosylation is the transfer, from NAD, of ADP-ribose to protein amino acids. (Gene Ontology, GO_0010836)
Genes: TINF2

## regulation of mapk export from nucleus
Any process that modulates the frequency, rate or extent of the directed movement of a MAP kinase from the nucleus to the cytoplasm. (Gene Ontology, GO_0071701)
Genes: DNAJC27

## translocation of peptides or proteins into host cell cytoplasm
The directed movement of peptides or proteins produced by a symbiont organism to a location within the host cell cytoplasm. (Gene Ontology, GO_0044053)
Genes: TCP1

## epiboly involved in gastrulation with mouth forming second
The expansion of one cell sheet over other cells involved in deuterostomic gastrulation. (Gene Ontology, GO_0055113)
Genes: MEGF8

## modulation by symbiont of host signal transduction pathway
Any process in which an organism modulates the frequency, rate or extent of the host signal transduction pathways, the cascade of processes by which a signal interacts with a receptor. The host is defined as the larger of the organisms involved in a symbiotic interaction. (Gene Ontology, GO_0052027)
Genes: TNIP1

## connective tissue replacement involved in inflammatory response wound healing
The series of events leading to growth of connective tissue when loss of tissues that are incapable of regeneration occurs, or when fibrinous exudate cannot be adequately cleared that contribute to an inflammatory response. (Gene Ontology, GO_0002248)
Genes: F2R, HIF1A, IL1A, TGFB1

## cortical microtubule organization
A process that is carried out at the cellular level which results in the assembly, arrangement of constituent parts, or disassembly of structures formed of microtubules and associated proteins in the cell cortex, i.e. just beneath the plasma membrane of a cell. (Gene Ontology, GO_0043622)
Genes: TRPV4

## modulation of growth of symbiont on or near host
Any process in which the symbiont regulates the increase in its size or mass on or near the cells or tissues of the host organism. (Gene Ontology, GO_0044139)
Genes: CAMP

## negative regulation of tyrosine phosphorylation of stat protein
Any process that stops, prevents, or reduces the frequency, rate or extent of the introduction of a phosphate group to a tyrosine residue of a STAT (Signal Transducer and Activator of Transcription) protein. (Gene Ontology, GO_0042532)
Genes: CAV1, NF2, PPP2CA, PPP2R1A, PTPN2, SOCS1

## cell chemotaxis to fibroblast growth factor
The directed movement of a motile cell in response to the presence of fibroblast growth factor (FGF). (Gene Ontology, GO_0035766)
Genes: CXCL13

## metanephric proximal convoluted tubule segment 2 development
The process whose specific outcome is the progression of the S2 portion of the metanephric proximal convoluted tubule over time, from its formation to the mature structure. The S2 portion of the metanephric proximal tubule is involved in reabsorption of water and sodium chloride. (Gene Ontology, GO_0072232)
Genes: AQP1

## xenobiotic transport
The directed movement of a xenobiotic, a compound foreign to living organisms, into, out of or within a cell, or between cells, by means of some agent such as a transporter or pore. (Gene Ontology, GO_0042908)
Genes: ABCB1, ABCB4, ABCG2, NR1I2, SLC2A1

## corticospinal neuron axon guidance
The process in which the migration of an axon growth cone of a neuron that is part of the corticospinal tract is directed from the cerebral cortex layer V to the spinal cord dorsal funiculus in response to a combination of attractive and repulsive cues. (Gene Ontology, GO_0021966)
Genes: SCN1B

## mrna export from nucleus in response to heat stress
The directed movement of mRNA from the nucleus to the cytoplasm during a heat stimulus, a temperature stimulus above the optimal temperature for the organism; in particular, a process that enables an organism withstand exposure to temperatures that would otherwise lethally impair poly(A)+ mRNA-nucleus export. (Gene Ontology, GO_0031990)
Genes: POLR2D, TPR

## negative regulation of protein glycosylation
Any process that stops, prevents, or reduces the frequency, rate or extent of the glycosylation of one or more amino acid residues within a protein. Protein glycosylation is the addition of a carbohydrate or carbohydrate derivative unit to a protein amino acid, e.g. the addition of glycan chains to proteins. (Gene Ontology, GO_0060051)
Genes: ACER2, OGA, TINF2, TMEM59

## negative regulation of posttranscriptional gene silencing
Any process that decreases the frequency, rate or extent of the inactivation of gene expression by a posttranscriptional mechanism. (Gene Ontology, GO_0060149)
Genes: ADAR, BCDIN3D, DND1, POU5F1, TERT, TGFB1

## regulation of peripheral t cell tolerance induction
Any process that modulates the frequency, rate, or extent of peripheral T cell tolerance induction. (Gene Ontology, GO_0002849)
Genes: FOXP3

## endonucleolytic cleavage to generate mature 3'-end of ssu-rrna from (ssu-rrna, 5.8s rrna, lsu-rrna)
Endonucleolytic cleavage at the 3'-end of the SSU-rRNA from an originally tricistronic rRNA transcript that contained the Small Subunit (SSU) rRNA, the 5.8S rRNA, and the Large Subunit (LSU) rRNA in that order from 5' to 3' along the primary transcript, to produce the mature end of the SSU-rRNA. (Gene Ontology, GO_0000461)
Genes: RPS21, RPSA

## positive regulation of tolerance induction to self antigen
Any process that activates or increases the frequency, rate, or extent of tolerance induction to self antigen. (Gene Ontology, GO_0002651)
Genes: TGFBR2

